FBXO2 (Homo sapiens): relations recorded in MSigDB transcription factor motif sets

FBXO2 has its expression controlled by JUN; MAFG; NFE2; NFE2L1; SF1; TCF3; TFDP1.